# Unfolded Protein Response (UPR)

Organism: Homo sapiens
Source: miEAA, miRPathDB Reactome mature

microRNAs (10):
- hsa-miR-410-5p
- hsa-miR-423-3p
- hsa-miR-376a-2-5p
- hsa-miR-4474-3p
- hsa-miR-206
- hsa-miR-323b-5p
- hsa-miR-124-3p
- hsa-miR-24-3p
- hsa-miR-615-3p
- hsa-miR-494-5p
